Organism: Homo sapiens
Source: GenCC gene-disease validity submissions

Genes (1):
- ERCC6 (ERCC excision repair 6, chromatin remodeling factor): strong (autosomal recessive, Genomics England PanelApp)

Disease: UV-sensitive syndrome 1
Identifier: MONDO:0010909
